Kinase: CDK15 (cyclin dependent kinase 15)
Species: Homo sapiens
Database: KEA3, mentha library
Content: binding partners from mentha

Interacting proteins (94):
- A2ML1 (alpha-2-macroglobulin like 1)
- ACP3 (acid phosphatase 3)
- AFF4 (ALF transcription elongation factor 4)
- AKR1B10 (aldo-keto reductase family 1 member B10)
- ALDH1A3 (aldehyde dehydrogenase 1 family member A3)
- ANKRD22 (ankyrin repeat domain 22)
- ANXA8 (annexin A8)
- ANXA8L1 (annexin A8 like 1)
- APOBEC3A (apolipoprotein B mRNA editing enzyme catalytic subunit 3A)
- ARHGAP1 (Rho GTPase activating protein 1)
- ATAD3B (ATPase family AAA domain containing 3B)
- C3 (complement C3)
- CALML3 (calmodulin like 3)
- CALML5 (calmodulin like 5)
- CAPG (capping actin protein, gelsolin like)
- CCT2 (chaperonin containing TCP1 subunit 2)
- CCT4 (chaperonin containing TCP1 subunit 4)
- CCT6B (chaperonin containing TCP1 subunit 6B)
- CDC37 (cell division cycle 37, HSP90 cochaperone)
- CDK18 (cyclin dependent kinase 18)
- CDK2 (cyclin dependent kinase 2)
- CDK9 (cyclin dependent kinase 9)
- COXFA4 (cytochrome c oxidase associated subunit FA4)
- CPA4 (carboxypeptidase A4)
- CRABP2 (cellular retinoic acid binding protein 2)
- CRYBG1 (crystallin beta-gamma domain containing 1)
- DSP (desmoplakin)
- ENDOU (endonuclease, poly(U) specific)
- EPPK1 (epiplakin 1)
- EPS8L1 (EPS8 signaling adaptor L1)
- EVPL (envoplakin)
- FCHSD1 (FCH and double SH3 domains 1)
- FGG (fibrinogen gamma chain)
- FKBP5 (FKBP prolyl isomerase 5)
- HAL (histidine ammonia-lyase)
- HMGCS1 (3-hydroxy-3-methylglutaryl-CoA synthase 1)
- HMOX1 (heme oxygenase 1)
- HSP90AA1 (heat shock protein 90 alpha family class A member 1)
- HSP90AB1 (heat shock protein 90 alpha family class B member 1)
- IL18 (interleukin 18)
- IL1RN (interleukin 1 receptor antagonist)
- IL36G (interleukin 36 gamma)
- IL36RN (interleukin 36 receptor antagonist)
- IQGAP1 (IQ motif containing GTPase activating protein 1)
- IVL (involucrin)
- JUP (junction plakoglobin)
- KLK10 (kallikrein related peptidase 10)
- KLK7 (kallikrein related peptidase 7)
- LTF (lactotransferrin)
- MACROH2A1 (macroH2A.1 histone)
- MARK2 (microtubule affinity regulating kinase 2)
- ME1 (malic enzyme 1)
- NARS1 (asparaginyl-tRNA synthetase 1)
- NCCRP1 (NCCRP1, F-box associated domain containing)
- NDRG1 (N-myc downstream regulated 1)
- NDRG2 (NDRG family member 2)
- NIBAN2 (niban apoptosis regulator 2)
- NOP58 (NOP58 ribonucleoprotein)
- ORM1 (orosomucoid 1)
- PDCL (phosducin like)
- PKP3 (plakophilin 3)
- PLA2G4E (phospholipase A2 group IVE)
- PPL (periplakin)
- PSME1 (proteasome activator subunit 1)
- PSME2 (proteasome activator subunit 2)
- PYCARD (PYD and CARD domain containing)
- RAB25 (RAB25, member RAS oncogene family)
- RBM14 (RNA binding motif protein 14)
- RNASE7 (ribonuclease A family member 7)
- ROCK1 (Rho associated coiled-coil containing protein kinase 1)
- S100A7 (S100 calcium binding protein A7)
- S100A7A (S100 calcium binding protein A7A)
- SBSN (suprabasin)
- SDR16C5 (short chain dehydrogenase/reductase family 16C member 5)
- SERPINA3 (serpin family A member 3)
- SERPINB1 (serpin family B member 1)
- SERPINB3 (serpin family B member 3)
- SERPINB4 (serpin family B member 4)
- SERPINB5 (serpin family B member 5)
- SERPINB7 (serpin family B member 7)
- SERPINB8 (serpin family B member 8)
- SQOR (sulfide quinone oxidoreductase)
- STAT3 (signal transducer and activator of transcription 3)
- SULT2B1 (sulfotransferase family 2B member 1)
- TGM1 (transglutaminase 1)
- TGM3 (transglutaminase 3)
- TJP2 (tight junction protein 2)
- TMEM40 (transmembrane protein 40)
- TREX2 (three prime repair exonuclease 2)
- TRIM25 (tripartite motif containing 25)
- TRIM29 (tripartite motif containing 29)
- TYMP (thymidine phosphorylase)
- UGT1A9 (UDP glucuronosyltransferase family 1 member A9)
- ZNF185 (zinc finger protein 185 with LIM domain)
